Therapeutic Target Database, literature-reported target

Drugs by highest clinical status
Investigative: LP-661438 (modulator)

Function: Required for the phosphorylation of the deoxyribonucleosides deoxycytidine (dC), deoxyguanosine (dG) and deoxyadenosine (dA). Has broad substrate specificity, and does not display selectivity based on the chirality of the substrate. It is also an essential enzyme for the phosphorylation of numerous nucleoside analogs widely employed as antiviral and chemotherapeutic agents.
EC number: EC 2.7.1.74
Class: Kinase
Synonyms: dCK
Gene: DCK
Target: Deoxycytidine kinase (DCK)
